Gene list: demethylase
Organism: Homo sapiens
Source: Harmonizome dataset GeneRIF Biological Term Annotations
Set type: biological term
Association: gene-biological term associations from literature-supported statements describing functions of genes
Measurement: association by literature curation

Genes (66):
- CDKN2A (cyclin dependent kinase inhibitor 2A)
- NEUROD1 (neuronal differentiation 1)
- SREBF2 (sterol regulatory element binding transcription factor 2)
- KDM4C (lysine demethylase 4C)
- KDM3B (lysine demethylase 3B)
- KDM2B (lysine demethylase 2B)
- CDKN2B (cyclin dependent kinase inhibitor 2B)
- KDM1B (lysine demethylase 1B)
- KDM7A (lysine demethylase 7A)
- RUNX2 (RUNX family transcription factor 2)
- TP53 (tumor protein p53)
- CYP51A1 (cytochrome P450 family 51 subfamily A member 1)
- H3C14 (H3 clustered histone 14)
- CDKN1B (cyclin dependent kinase inhibitor 1B)
- KDM2A (lysine demethylase 2A)
- PAXIP1 (PAX interacting protein 1)
- RCOR1 (REST corepressor 1)
- LMO2 (LIM domain only 2)
- EPAS1 (endothelial PAS domain protein 1)
- KDM5C (lysine demethylase 5C)
- KDM4E (lysine demethylase 4E)
- SKP1 (S-phase kinase associated protein 1)
- SFMBT1 (Scm like with four mbt domains 1)
- KDM5D (lysine demethylase 5D)
- ESCO1 (establishment of sister chromatid cohesion N-acetyltransferase 1)
- TFPI2 (tissue factor pathway inhibitor 2)
- MIR31 (microRNA 31)
- SNAI1 (snail family transcriptional repressor 1)
- KDM6A (lysine demethylase 6A)
- KDM5B (lysine demethylase 5B)
- ALB (albumin)
- KDM5A (lysine demethylase 5A)
- EMSY (EMSY transcriptional repressor, BRCA2 interacting)
- FBXL4 (F-box and leucine rich repeat protein 4)
- KMT2C (lysine methyltransferase 2C)
- ESR1 (estrogen receptor 1)
- KDM4D (lysine demethylase 4D)
- RB1 (RB transcriptional corepressor 1)
- KDM1A (lysine demethylase 1A)
- HDAC1 (histone deacetylase 1)
- NR2E1 (nuclear receptor subfamily 2 group E member 1)
- KMT2D (lysine methyltransferase 2D)
- HR (HR lysine demethylase and nuclear receptor corepressor)
- TET1 (tet methylcytosine dioxygenase 1)
- SMAD3 (SMAD family member 3)
- FTO (FTO alpha-ketoglutarate dependent dioxygenase)
- CTBP1 (C-terminal binding protein 1)
- JMJD6 (jumonji domain containing 6, arginine demethylase and lysine hydroxylase)
- KDM4B (lysine demethylase 4B)
- ALKBH5 (alkB homolog 5, RNA demethylase)
- H3-4 (H3.4 histone, cluster member)
- SETD2 (SET domain containing 2, histone lysine methyltransferase)
- TGFB1 (transforming growth factor beta 1)
- APC (APC regulator of Wnt signaling pathway)
- FOXO4 (forkhead box O4)
- ZNF711 (ZFX family zinc finger ZNF711)
- KDM4A (lysine demethylase 4A)
- BTG3 (BTG anti-proliferation factor 3)
- KDM6B (lysine demethylase 6B)
- JMJD1C (jumonji domain containing 1C)
- PARP1 (poly(ADP-ribose) polymerase 1)
- DNMT1 (DNA methyltransferase 1)
- PHF8 (PHD finger protein 8)
- MIRLET7E (microRNA let-7e)
- KDM3A (lysine demethylase 3A)
- CACUL1 (CDK2 associated cullin domain 1)
